# NAA16

Organism: Homo sapiens
Source: miEAA, NPInter mature

microRNAs (29):
- hsa-miR-1228-3p
- hsa-miR-1297
- hsa-miR-145-3p
- hsa-miR-155-3p
- hsa-miR-181d-5p
- hsa-miR-18a-3p
- hsa-miR-18b-3p
- hsa-miR-2053
- hsa-miR-2054
- hsa-miR-26b-3p
- hsa-miR-3183
- hsa-miR-362-3p
- hsa-miR-374a-3p
- hsa-miR-374b-3p
- hsa-miR-4287
- hsa-miR-548a-5p
- hsa-miR-548b-3p
- hsa-miR-548c-3p
- hsa-miR-548d-3p
- hsa-miR-548h-5p
- hsa-miR-548i
- hsa-miR-548j-5p
- hsa-miR-548w
- hsa-miR-559
- hsa-miR-579-3p
- hsa-miR-586
- hsa-miR-623
- hsa-miR-888-3p
- hsa-miR-889-3p
